# measles

Organism: Homo sapiens
Source: Alliance of Genome Resources disease annotations
Evidence codes: IEP expression pattern

A viral infectious disease that results in infection located in skin, has material basis in Measles virus (Morbillivirus hominis), which is transmitted by contact with oronasal secretions, or semen of an infected person. The infection has symptom fever, has symptom cough, has symptom coryza, has symptom conjunctivitis, and has symptom maculopapular, erythematous rash.

Associated genes (2):
- B2M (beta-2-microglobulin): marker, IEP PMID:1402029
- MUC1 (mucin 1, cell surface associated): marker, IEP PMID:11802251

Further genes annotated to more specific terms (3):
ACE, IFNL1, TYROBP

Identifier: DOID:8622
Synonyms: morbilli; rubeola
Parent terms: is a Morbillivirus Infections
Child terms with annotated genes: subacute sclerosing panencephalitis (3)
